# decreased microtubule dwell time at cell tip

Organism: Schizosaccharomyces pombe
Source: PomBase single-locus phenotype annotations

A cellular process phenotype observed in the vegetative growth phase of the life cycle in which microtubule plus ends remain in contact with the cell cortex at cell tips for a shorter time than normal.

Genes whose perturbation gives this phenotype (2):
- tip1 (CLIP170 family protein Tip1): tip1delta (deletion, microscopy) PMID:11007487
- asp1 (inositol hexakisphosphate kinase/inositol pyrophosphate synthase): asp1-D333A (amino_acid_mutation, Not assayed or wild type, microscopy) PMID:25254656

Identifier: FYPO:0005799
Synonyms: decreased microtubule dwell time at cell end; decreased microtubule dwell time at cell tip during vegetative growth; decreased microtubule plus end dwell time at cell tip; reduced microtubule dwell time at cell tip
Parent terms: is a abnormal microtubule cytoskeleton organization during vegetative growth
